# polyamine binding

Organism: Arabidopsis thaliana
Source: Gene Ontology annotations
Aspect: molecular function
Evidence codes: IEA electronic annotation

Binding to a polyamine, an organic compound containing two or more amino groups.

Genes annotated directly (1):
- AT1G31410 (putrescine-binding periplasmic protein-like protein): enables, IEA

Identifier: GO:0019808
Parent terms: is a amine binding
